Relations of Homo sapiens IL1R2 in MSigDB transcription factor motif sets, through Pathway Commons

IL1R2 has its expression controlled by CEBPA; ZEB1.